SUZ12-20075857-MESC-MOUSE (part 2 of 2)
Mus musculus (genes given as human orthologs), Harmonizome dataset ChEA Transcription Factor Binding Site Profiles

Study: PMID:20075857
Set type: transcription factor binding site profile
Association: gene-transcription factor binding site profile associations from low-throughput or high-throughput transcription factor functional studies
Measurement: association by data aggregation

Genes, continued:
USP25 SEMA3E ARHGAP31 UNC5B NOL4L MYB RIC3 KLF14 DBX1 RASSF2 SNPH ARHGAP24 ASIC4 CCNJ RAB8B FAM163B CLDN11 JPH1 MBOAT1 FBLL1 SCUBE2 C1QL1 RBM46 MBP RAP1GDS1
PPL SKIDA1 TMEM255A NPFFR2 SFRP5 FAM174B CNTNAP1 DUSP2 CDKN1A FOXJ2 COL25A1 POU2F3 ARHGEF5 WSCD2 PTCHD1 PTPN13 EFNB1 FOXO3 RGS10 XYLT1 PCNX2 COASY CACNA1D NPAS2 SH3BP2
MFSD2B PDIA5 PIK3AP1 QSOX2 SHANK2 GRIN2C ARAP1 ZEB1 INHBB OLFML2A HJV DDIT4L PSMB6 XRCC3 ESRRG SELENOV ZHX3 EID1 INHA PHLDB3 MFAP3L RPL18A PLXNA4 SYNDIG1L SIRPA
CACNA2D1 PPT2 SEZ6L EXOC8 ATP11A TLR9 SMIM3 EEF1D SMARCC2 MYLK2 CHRM1 CDH18 ZHX1 PKIA HES2 SLC6A1 HOXC10 TMPRSS2 PID1 ARHGEF10L DCUN1D2 NPPC FMNL1 MSX2 STX11
THSD7B GALNT2 THSD7A POU4F3 DONSON PTN MAL ARSB PODNL1 SERINC2 PTCH1 RND1 SHE PAQR6 SNORA68 BBX NOTCH2 FERD3L DBNDD2 HIPK2 CRY1 SCN9A PANX2 IQSEC3 LRATD1
RAB11FIP1 PCDHB4 UTP25 DNAH10 ADORA2B LTBP2 EVA1C PDZRN3 PDE6B OBI1 POPDC1 UBD NXPH4 FGF10 PCSK6 PTPRE GPR137C TICAM2 P2RY2 IGSF8 MIR17HG P4HA3 POU3F4 ANKRD63 PYY
IL17B FAM110D UST RAI1 JCAD ACTA1 GTPBP3 NAB1 SHROOM1 TENT5A SPHKAP RIMS4 FLI1 PTGDR ADAMTS2 PIK3C2A CXCL14 CACNA1S CHST5 PDLIM2 TENM4 ROBO3 GIT1 GLCCI1 INSL3
STXBP5L STAC2 SORCS2 NSUN7 AHCYL2 FJX1 HOXA5 HOXD12 SLC34A2 ZFP36L1 POLR3GL FCRLB SKAP1 LRG1 SLC35C1 RARRES1 KCTD12 NIPAL4 SPATS2L VAT1L FOXA1 TULP1 AKR1B1 MGAT4A PTPN21
ZIC5 CHPT1 SUSD6 RRS1 SYT2 ADCY7 TSPAN5 SEC31B SLC29A4 LDLRAD2 FAM78A DACH1 IER5 TLX3 DIRAS2 PLK3 IQCB1 ROR1 NETO1 EPB41L4B STK33 APBA2 TFAP2B MYRIP SSTR5
RGS9BP ZBTB10 PWWP2B SELENOO KL HCAR1 MEST TAC1 NPTXR WNK2 RIMBP2 B4GALNT1 DTX1 NR2F1 NEURL1B ANO10 PCDHB19P CNPPD1 ITGA8 VXN OSBP2 RHCG UAP1L1 ZNF777 MAPK13
MAFA MRAP2 CYP26C1 SLC6A17 RIPK4 TNS2 THPO TMEM215 PTPRN2 GXYLT2 KIF1A PRRX1 LINGO4 HPCAL4 HOXB3 NEUROG3 FZD3 CDH3 ZNF25 KCNK9 TBX21 MCC AGTPBP1 SOST USP43
RBFOX1 SLC22A3 LRRC8D CHRNA3 PRDM12 RIPK2 FGFR4 SCO2 PCDHGA11 CREG2 IQCE ASB13 SYT7 FLT4 TRAM1L1 GALNT17 FOSL1 CHRM4 SATB2 SHCBP1L SLC22A23 UNC5D KCNC4 FAM184A SLC46A2
ROBO2 PXYLP1 SLC16A14 CPZ ZNRF4 ADRB3 PGF MOXD1 ABCA5 ARG2 WNT5B KCNC3 HOXA10 SPMIP4 GIMAP5 GFRA4 IGDCC4 SHISA4 KRT4 TWIST2 SLCO5A1 IL10RB ADGRB3 RTN4RL1 PAG1
CAVIN1 NPTX1 SCT NHSL3 LMTK1 SSTR3 ADHFE1 PPIG HOXB7 DNAJC6 NCEH1 PCDHGA12 MYNN KBTBD13 NSG1 SNED1 PTPRT CLEC14A UBE2J1 RIMKLA PYGL CBX2 NADK NGF ZBTB46
NKX6-3 GREB1L SLC25A33 PCDHGA4 UNC5A NDNF HSPA1B JAK3 RGS11 DOCK8 ADA CH25H UNCX NPHS2 RAB20 BMP7 VGF ADAM33 PRLR RHOQ GSE1 CERK SPHK1 FAM149A SCUBE3
CNTROB CNNM1 TMED8 PITX2 INPP5J CDPF1 PPM1E NIPAL2 TENT4B RNF207 CYP2U1 FOXG1 C11orf87 PPP1R36 SACK1G RMDN1 CAP2 TERC TMEM163 RNPEPL1 ABCG4 NOG TIAM2 TMEM121 CELF6
PCDH19 GPR101 INPP4A FFAR2 MANEAL SLC30A4 IL10RA BACE2 KLC3 GALR2 GSX2 ICAM4 CCNJL GRHL2 FKBP10 DNASE2 ITGA4 HAPLN1 WNT3 SYNM H1-0 PPARA COXFA4L3 PCDHGB2 PIK3R5
B2M PCDH11X CTSC TFR2 TNXB VPS9D1 PLBD1 FAM131B PAX6 PCP4L1 HOXB6 SPINK2 MXRA8 GPR153 PELI2 PTGDR2 DLK2 DLEU2 SIX3 BCL6 CCDC142 SYT12 TMEM196 RHOB CYP1A1
TTC39C SLC22A17 NRN1 CDO1 KCNJ6 ZPR1 TNFSF13B SLC6A7 PLEKHM2 RPL10L VSX2 NEFH CCDC40 GSX1 SLC60A1 TXNDC16 BTBD9 KHDRBS3 DZIP1 GRM6 MAST3 CRHBP CCDC71L CDX2 OR2B11
PLCG2 EEIG2 KCNH1 ADORA1 CDH11 CCBE1 WRNIP1 KCNA4 KIF6 BIN1 EOMES FGF11 COL4A1 DRAM1 WIF1 DENND5B LSM2 YAF2 EPHA6 TACR1 CPNE2 VAV2 RHBG HOATZ LAG3
UBOX5 TMEM120B MEIOC COBLL1 NEUROD6 HOXD4 CADPS2 BCL11B ANKRD12 GAS1 ENTREP2 FMN2 ZFPM1 FGF3 ELOVL4 NTNG1 PRSS23 KDR LTB SLC9D1 PAPPA EEF2 SELENON TAFA1 PROX1
POLR2B LRRC4B CSRNP2 LHX4 NHLH1 PCDHB13 TESC ME1 UBE2E1 NAV2 C2CD2L COL12A1 NPY FOXC1 LRRC20 NAP1L5 TBC1D12 MYC MLYCD ADORA2A DEAF1 FIBIN ALDH1A3 CCDC183 PAQR9
AGO4 MIA2 FRAT2 PHACTR2 ME3 WNT7B ADAMTS5 TGFBI MATK CCDC136 PGAP6 FXYD1 OPTC LPAR3 NRIP3 ZNF316 KIAA1549L TMEM26 PHLDB2 SHC2 HRH1 SLC25A21 PROCA1 PDE1C PPP2R5A
RGS6 RBP4 FIGN CDK10 TMEM126B CYP1B1 ANKS1B TC2N HTR6 ARHGAP8 RNF220 SPSB4 KCNA2 CX3CL1 PRKAR2A BARX2 TDRD5 DRC4 MARVELD3 F3 LMO1 PCDHB16 NT5DC2 TRPV4 C11orf97
SCRN1 BMI1 ABHD3 UBE2QL1 HSD17B1 SMC1B GHR ASCL3 SLC7A4 TBR1 GUCY2EP DLX6 PTPRA B3GALNT1 WNT9B PTPRB BAG5 LRRC4 MRPL52 CACNA1I SLC17A6 TMEM256 DNM3 FLNC ENTREP1
CFAP206 MANSC1 CMTM8 KIF5C BARX1 MIXL1 EPN3 LARP1B EFHD2 EEF1A2 GPR155 SCARF2 SH3BP5 FKBP1A EPHB3 ACOT12 DISP2 ESR2 ATXN1 NCAM1 SNRK TBC1D30 TSC22D2 B3GNT6 CRACDL
HOXB13 BCL2L11 HEYL BOLL GAMT DENND11 ZNF22 GRIN2D GRM4 FOS SLC30A2 LATS2 GSG1L TAF9B NKD1 TEKTL1 RMST TENT4A CLDN23 INPP5F FAM135B ZIC2 CDH7 LRRTM3 AATF
SNN PROC MLF1 JUN MGLL INAFM1 PCDHGB1 FBXW4 DNM1 GPR62 CNNM4 RIN3 GGN HEXA ARFGEF3 VPS4A ARID5A UCHL5 C2CD4C DPH1 CAMK2D PRKCA HS3ST1 PCDHGB7 SPRY1
SLC35F3 NR3C1 PAX2 SLCO3A1 FLRT2 DNAAF5 NXNL2 DGAT2 NKX2-8 C2orf81 MAPK11 NT5E MPG KCNJ9 RREB1 PDE2A TRIM50 HTR5A KCNA7 RETREG2 PHLDA1 C2CD2 PTH2 THRB CTNND2
GPRIN1 ZNF711 SH3PXD2B PCDHB12 PIK3C3 IGFBP4 DIPK1C KLHL23 FAM107B NRCAM PYGO1 KIF21A ZNRF1 RNF217 B3GNT4 CHSY3 KIF27 NOTCH3 GDF5 CDHR5 ALOX12B RFX4 EDN3 ELAVL3 B3GAT2
KCNT1 PCDH18 HOXA1 MEX3D ZFPM2 KRT28 NKX2-5 KCNK10 FAM110C KLRG2 KRT18 DUSP9 MCTP1 CELF4 PLLP SIM2 LTA CGNL1 LRFN2 CACNB3 VSTM2A CHGA DCAF12L2 GPR45 HIPK3
POU3F1 MGAT5B RAB21 SETD7 SLIT1 ETHE1 PI4K2B KANSL1L MADD GCH1 HOXD8 CRIM1 TMEM229A NEUROG2 AVP SERP2 GALNT13 IL4R COL19A1 CXCL5 ATF3 MYO5B NPDC1 PHLDA2 FOXN4
LIMS2 CDCP1 NXPH1 ZNF579 REM2 EPCAM HR FAAH PRKG2 AFDN DRD1 NXN YIF1B SDK1 HLA-A SLIT3 ABCC3 DLG5 SEZ6L2 GRID2 FEZF1 TMEM181 CCDC106 NKX2-6 OPRD1
FEV RSPO3 ANTXR2 GRM8 MAP7 ASAP2 EVL MAB21L1 COL9A3 ZYX CMPK2 KCNH7 ANKRD34B ZNF664 SLC16A8 MZB1 RAB11FIP4 PLPPR5 LTBR PALMD CDH22 GIPC3 DOC2A CA8 ERBIN
KCNJ5 PARM1 NTF3 PCDHA7 KCNK13 DDN DCLK3 BMP8A MAPK8IP2 ELMOD1 BNC1 PLXNA1 JAK1 NDRG1 TCERG1L MAN1A2 ARHGEF7 RNF208 NFXL1 SNORD123 PLCL2 CNTNAP2 RASGRP1 ZNF277 KCNV2
CBX8 ALKAL2 RNF150 BUB3 CREB3L1 PREP REEP1 PLXND1 CCDC85A ANKRD27 ARL4C LARP6 TRIM9 PPP1R11 GPM6B SLC66A2 LRRN4 KIF7 VRTN DENND2D CPLX2 DDX28 NRARP PCDHGC5 CYTH1
NGEF LGR6 GSC2 THAP1 TPBG SOX10 ST14 CRHR1 MOCOS PANK4 SETBP1 MAPT LINGO2 HOXC8 TMEM130 ZDHHC17 YIF1A ELFN1 PLXDC2 SNAI2 DIS3L GPR88 ZNF521 NMBR CACNA2D2
TMEM9 SPOCK1 EMX1 MC1R TRIM68 SLC35D3 CIBAR1 IL18 TMEM52 PARVA PLPP6 AHNAK C18ORF21 GRM1 FGF20 SLFN5 ARHGAP45 FZD2 PCDH10 PHOX2B SOX11 CHRNA5 SLC47A1 FZD7 RSRC1
AMER2 TMEFF2 VIPR2 RGMB CALN1 CHPF GPR135 SP6 PTGS2 SSTR4 MAP6D1 WNT5A ADRA2B LYPD3 SLC25A23 KCNH5 HMGN3 GALNT3 PHETA2 ABHD5 MMP15 SLC7A14 RIMS1 SPRN JPH3
MYLIP TDRP MKX CRLF1 FOSL2 DAPK2 SPDYA ATP4A BBS7 RASL10B IL17RA LPAR1 CHRNA4 THBS4 HSPA1L NXF2 MAP3K8 HPSE2 TRAPPC1 GNAS-AS1 ZNF362 PTPN18 PMP22 NOP14 GBX1
IL15RA ATP2A3 PLCD1 KCNMB4 CFAP184 SLC17A7 ADCYAP1R1 ZCCHC14 PFN2 NT5C1A BICDL1 USH1G PHYHIP CDH4 CCN1 RUBCNL MAML3 TMEM178A SLC36A4 CD70 CAPN2 DRD5 ADRA2A PHF19 AQP3
DAGLA STIM2 C2orf72 PATJ EMID1 RASD2 IRF5 PCDHB14 POU4F1 CYS1 CEMIP LRRC3 CCNO PARP12 FBLN7 ADAMTSL5 TRIM10 SHISAL2B ALX1 EREG CLEC2L ST8SIA5 HIP1 OLFML2B FAM171A1
BRINP2 HID1 SPSB1 ZMYND11 PIANP TNFRSF12A MYO5A DIO3OS TRAF1 CPED1 PRKG1 AKAIN1 HSD17B4 ABTB2 RIBC2 DSCAM KCNG1 XKR7 LENG9 HECTD2 JAG1 ABCB9 CHRNA7 LRRC32 MAPRE2
PDZRN4 BAHCC1 ARHGAP10 BHLHE22 RXFP3 ENHO MFSD1 C2CD4B ATP1B2 VSIG8 TBC1D4 NKX2-2 PPM1L FASTKD5 SBSPON RUNX1T1 GP1BB DCHS1 LRP4 GPC5 HIVEP2 NKAIN2 RTN4R PCDH20 GOLIM4
PPP6R2 TAFA4 CILK1 LRRC8B KCNH2 RAP1GAP2 POU3F3 PLCXD3 EGR2 GPRC5C CLIC5 FLT1 FOXK1 CRYGN TSHR PITPNM1 AEBP1 TRHDE IRF8 SGCE DIP2B CRB3 LOXL4 PLEKHH3 ASAP1
STK32B IGFBP6 PRR23A LMO4 MPST ASIC1 IRAK3 AMER3 RPH3A NKX6-1 RASSF10 FLJ22184 GFRA1 LUZP2 IL7 THEM6 CLDN9 FAM219A COL2A1 RASGRF1 CACNA1H PDE4A ACSS1 MFSD6 ISYNA1
CDX1 SPON1 RASL11A ZNF641 IGF2 CD63 OTUD3 KCTD15 RAI14 ST8SIA4 VGLL3 ADRA2C ZNF318 NHLH2 C1QL3 GRIA4 ADAMTS18 EGFR SMO PLD1 KDELR1 FOXE1 DMGDH NGFR MAFB
GALNT18 C1orf21 LFNG LOC728392 SHC3 PTPRR SEC14L2 NAGLU PDIA2 LOC646862 ADRA1A GLI3 DSCR8 HCN1 ARHGAP33 FAM43A AFAP1L1 HCN4 SLC12A5 GPC6 CCR10 DPM1 MLKL FAM234B KCP
HES7 CRH CPXM2 HOXD1 TCF7 CCDC85C POU4F2 CDK5R2 SEMA5A SPATA2L NPAS4 HOPX HAPLN2 UNC93B1 TMEM80 OAF INHBA H2BC27P PPP1R3C PPM1H GFRA3 NTRK2 HOXB1 CALHM1 ANK1
VASH2 PPP1R3B VSTM4 ERICH6 CXCR4 HS3ST6 HYLS1 FGF9 STAU2 SLC35F1 PPM1J KY OTX2 HOXA9 HLX TOX3 RXRA CACHD1 ADCY9 COL13A1 CIMAP1B HAS2 RIN1 CASR CYP4V2
BEST2 CTDSP1 DCLK1 MCRIP1 PLD5 EVPL TUB GBX2 BDKRB2 DSC3 DLL3 GABRB1 BRAT1 CHST7 PHACTR1 PARD6G PODXL CLDN6 NFIL3 IFNA13 CTPS1 FZD8 STXBP6 ANTXR1 PTPN14
MYO1C TRPM6 ICAM5 SLC35G2 FGF12 PCDHB10 USP18 LYPD6B SOX14 PCDHAC2 HTR5BP SLC26A10P MINDY2 SLC18A3 METRNL HIP1R SERTAD4 FFAR4 EMX2OS TMEM125 ACER2 CDH6 C1QL4 SYT6 LAPTM4B
PTGS1 GNAL HRH2 UHRF2 GRWD1 SOWAHD ITGA3 ADAMTS15 AFAP1 TGFBR2 LIX1L RIPPLY3 OPCML HTR4 BRAF PCDHGB5 PHACTR3 PAPLN NKX2-1 GCHFR PCDHAC1 GFI1 ULK2 FGFR3 GKAP1
TMEM191C WNT6 GRM3 SH2D5 PCDHA12 CPLX3 PGM5 LHX2 NKD2 MMP25 WNK4 ZNF354C KIAA1755 SNAI1 NCMAP FZD10 C9orf50 FHDC1 NLGN1 PDE5A SHH GGACT HABP4 LRIG3 RBP3
AMIGO2 MAP3K21 EYA4 HTR1A HDGFL1 ZMIZ1 TMEM132D IGSF21 TBC1D9 MPND FBXO44 PRIMA1 TBX20 ATG16L2 PCDHGA6 HOXA4 ATG9B DRD4 FAM181B ISL2 ITGAV LTB4R CC2D1A TRIM36 RPL7
SLC41A2 SLC25A24 CADM2 MTSS2 CD14 INSM1 NKX2-4 EDNRB PTPRO LHX8 HCRT XKR4 LCA5L FAT2 HHAT GSC SRI GCKR HGH1 GDF6 OLIG2 SLC1A6 COLGALT2 FGF19 SLC18B1
WDR93 ADAM15 HAS3 MAMLD1 CDH20 LGALS3 CGRRF1 TLCD3A MAN2A1 FAM53B SYPL2 ITGA7 RASIP1 PXDC1 TRANK1 MAPK4 CHST11 ADAMTS8 PI16 GASK1A CTF1 PGLYRP2 IRS1 GABRB2 KCNQ5
TYMP MCOLN2 GRIK3 KCNS2 MAPK6 KCNJ3 SPNS2 GRIK4 PSD2 HBZ AQP2 SFRP2 NECTIN1 GPRC5B SEMA6A RGS7 RRAD ADGRB1 NR3C2 SLC16A9 SLC6A11 GAB1 RSPO2 PTCHD4 CAMK4
PRKD1 LEMD1 SHISA2 CUX2 SHB ZFHX4 APBB2 MAP1A SPATA18 TMEM62 SLC43A1 OTUD7A CELSR1 SLC9A2 KREMEN2 PRUNE2 DCTN3 RHOBTB1 GRIA2 ADAM12 RBM43 RIPPLY2 LRIG1 TAFA5 PRKAG3
NRG3 FUT1 PCSK5 SNCB GAB2 UBASH3B MMP16 ESPN KCNK12 HMX1 BFSP1 GCNT4 FGFBP3 MAST4 TAFA2 MFSD2A TST MDGA2 COL4A3 KRT19 IRF4 LPL C5orf47 INA SPTBN2
EFR3B HRH3 RFTN1 UCN NOL4 TRIM67 TMCC2 PMAIP1 ADGRG6 GRM5 SMAD1 GATA6 AP3B2 DLGAP2 BMP3 PPP2R2B ZIC4 GABRB3 ASCL1 TMEM171 AR KCNH6 TAMALIN DKK2 ENOX1
SLC9A5 FGF13 PCDHB1 GPR27 ATXN7L1 OCLN PRKAG2 MEGF6 HOXD10 DNMT3A SARM1 SLC2A12 E2F8 ASCL2 ERFE RIMS2 PRSS36 DACT1 NPY5R CHADL EVX1 SLC16A10 CCDC85B ATP1A3 MEOX2
CCK SLC11A2 RO60 CDK8 GJD2 MEGF11 PNMA2 NKX2-3 ABLIM1 ARID3A NKX6-2 ANKH PTPRZ1 PKDREJ SNX18 KCNA6 ANKRD53 NRP1 LONRF3 LEFTY2 ARHGAP20 FA2H EFNB2 RHBDF1 NPW
B4GALNT2 LEMD2 KIF12 GRIP2 TAF7L FAM171B C8orf34 CDC42EP3 LTC4S MMP9 KBTBD12 FREM2 CPEB2 CAMKK1 RPH3AL PHF21B TFAP2C SORT1 PRTG HOXA3 TNFRSF13C VWA5B2 NEUROG1 TRNP1 EFHD1
PLS1 SFXN5 SLITRK1 IL4I1 GNAS FOXB2 CHST15 FSTL4 ALG11 NIN PCDHGA7 PRICKLE2 POPDC3 TBKBP1 SEMA3B KCNN2 SGK1 PRPH LAMP5 SORCS1 FRMD5 SOX17 IFFO2 SMOC2 RBP1
WNT1 ERO1B SV2C DMBX1 SOX18 PCDHB7 TMEM266 MYOD1 CTHRC1 P4HA2 RAB34 TGFB2 SNTB1 AJM1 USP31 CD83 TMEM198 NIBAN3 PPP3CC CD72 ARL9 SUSD4 LYPD5 PPP1R13B TGFBR1
SMARCA5 KCNF1 ASB16 L3MBTL3 RUFY4 APC2 KDM2B SLX4 PPP1R3D KCNK3 PFDN4 TRAPPC5 CPEB1 ZNF618 R3HDM4 EFNA5 KIF3C PEX11A LDLRAD4 MAPKAPK2 USB1 CCDC184 BMP4 FAM89A UGT1A3
MAN1A1 CACNG2 ZNF488 OTULINL QRFPR VWA2 HCN2 GABRA1 HCRTR2 SCN5A GPR156 BMPER SNAI3 TP73 ARSJ ADCY2 NEFM CMYA5 MET TAP1 BMP1 MTCL2 NUDT17 CCN3 TMEM117
DLL1 ZFTA BHMT2 MYO1B CASKIN1 NALF1 EML1 MPPED1 EFEMP1 IL17RB FOXD2 RBPJL WNT10B SMAD6 FAM135A PCDHGA8 KLF7 HS3ST5 SEMA3F CNMD TBC1D24 SOD3 NRP2 FXYD7 KRTAP17-1
NKAPL PDLIM4 ZNRF2 GDNF KCNAB1 PRSS16 RPS6KA4 DLX6-AS1 TARS3 KCNIP1 NUAK2 BMP6 LYPD1 PFN3 CLGN STK26 LACC1 MACIR RNF157 GRIN2B MSL1 C12orf56 GRB10 IMPDH1 CLDN10
DEUP1 ARFGEF1 SOWAHA SV2B HOXA6 RDH10 GRM2 CADM4 ADM SH2D4A CHSY1 PGBDF LGI2 JAG2 LIN7A ZBTB48 HOXB8 CPNE9 NEUROD1 SYT15 GNG12 SOWAHB BHLHA9 FBXO9 MED12L
MCOLN1 GREM2 SHFL BCR SVEP1 TMEM221 CCDC102A TRIM42 TBC1D1 RAP1GAP SLC5A8 COL15A1 DAZAP1 SH2B2 RRAGD GABRG3 IKZF1 ZFHX3 SALL3 TRPC4 FOXP2 TMEM98 LRFN3 RESP18 VWC2L
SH3RF3 JDP2 EMP2 TRIM44 ARHGEF17 ST6GAL2 SEPTIN4 PRKCE CLIP4 LINGO3 CIDEA AXIN2 FBN2 ALPI THBD IGSF11 TRIO CHAT SCN8A CNTN4 PCSK2 CBLN4 CBLN1 BEGAIN PAX9
IGDCC3 PSTPIP2 ECE2 PRDM6 MPPED2 EMILIN2 BAG2 LHFPL2 CACNA1G ADRA1D SOX7 GRB14 CBX4 TMEM131L TLX2 NR4A3 GPR139 TANC2 S1PR5 KIRREL3 HOXB4 SEPTIN9 BCOR DISP3 RIPOR2
PPP1R26 C1QL2 CSPG5 PSMB9 SLC6A3 PDE11A PCDHA1 GSAP SLC2A13 TSSK3 FGF2 TSPAN18 TCAM1P EMX2 ADSS1 CCDC92 TNFRSF21 ZFYVE16 SYNPO2 EYA1 FAM241A SNAP91 SEZ6 CHRDL2 NTRK1
HTR1D MAL2 PIP4K2A AREG PROK2 SLC9A3 HES5 RPRM DGKK TMEM59L COL26A1 P3H4 CDK2AP2 CLIP1 SYT16 ANTKMT PCSK9 GLRA1 KCNAB3 ZNF385B PRKAR2B ATP10A PAX7 HCN3 CYBA
TP53I11 RHOJ SEMA6D FARP1 HTR3B IER5L CD200 TRIL ALX3 GCAT KIAA0040 HOXD3 IGFBPL1 H2BC26 CDK5R1 NELL1 NOD1 SLC39A3 ALCAM EPB41L3 PTPRS WNT9A TPM1 KCNC2 GALNT11
OSMR HPGD KCNK6 EFNA3 GPR37 EIF4E3 DACT2 ADGRL3 SHISAL2A TRIM62 KRT7 UCP1 SYNJ2 PARD3B CPNE7 PKP2 NTN4 KLHDC2 TRADD RYR2 ADRB2 PTGES3L ST3GAL5 SEMA3A SIX5
SLC30A10 LVRN B3GNT9 ADAMTS17 FOXL1 HOXC4 PTK2B HIVEP1 DEGS2 CHRND VLDLR ESRP2 CPLX1 GRIN1 DLX3 LRRC8C TNF AIG1 CHD3 SLC39A8 KEAP1 VSTM2B GDPD5 GAS2L2 FUT4
PHETA1 MC4R ITGA1 RNF123 DUSP6 CD151 EPHA5 HOXC11 RNF182 NIPAL1 KCNA1 ADCY3 TRIM58 NEFL ARHGAP6 IRX5 TMEM151A SNAP25 PRRT4 ESS2 TBX15 CHST3 DUSP4 TRPM2 KLHL29
MYPOP DPP6 FAM241B CHRNA10 TTC7A P4HTM CD302 GRIN3B LRRN1 SYNGR3 ESRRA ELAVL2 AMFR TMEM150C DNAJB3P ELOVL3 DSTYK ZDHHC2 TMEM74 HSPB3 SCTR CHRNB2 SYN2 ELK3 ATOH8
ERICH1 HPCA TMEM170B SACK1F PLEK2 KCNC1 LAMA1 C11orf96 KIF26B ATP6V1C2 KRT8 KCNH4 ZNF780A PGBD5 DUOX2 KRT1 CASP7 LHFPL5 IKZF3 MNX1 GALNT9 DNTTIP1 EPHA10 AVPR1A GALR3
ADGRG2 EBF2 RASGRF2 BSX RILPL1 CRYAB NTSR2 GRIN3A MPDZ SOX1 COL5A1 RFLNA PCDHGC3 HEG1
